GNE myopathy
Homo sapiens, Alliance of Genome Resources disease annotations

A myopathy that is characterized by progressive skeletal muscle atrophy, distal muscle weakness and bilateral foot drop caused by weakness of the anterior tibialis muscles with onset in early adulthood, and that has material basis in mutations in the GNE gene which encodes the rate-limiting enzyme of sialic acid biosynthesis.

Identifier: DOID:0080718
Synonyms: distal myopathy, Nonaka type; DMRV; IBM2; inclusion body myopathy 2; inclusion body myopathy 2, autosomal recessive; inclusion body myopathy, autosomal recessive
Parent terms: is a autosomal recessive disease; is a distal myopathy; is a inclusion body myositis
Evidence codes: IAGP association of genotype and phenotype; IEA electronic annotation

Associated genes (1):
- GNE (glucosamine (UDP-N-acetyl)-2-epimerase/N-acetylmannosamine kinase): implicated, IAGP | implicated via orthology, IEA based on gne (Dre)
